Organism: Mus musculus
Source: Mouse Genome Informatics, Mammalian Phenotype annotations of single-gene genotypes

Genes whose perturbation gives this phenotype (8):
- Esr2 (estrogen receptor 2 (beta)): Esr2<tm1.1Gust>/Esr2<tm1.1Gust> PMID:25848008
- Prkaa1 (protein kinase, AMP-activated, alpha 1 catalytic subunit): Prkaa1<tm1Sbj>/Prkaa1<tm1Sbj> PMID:35459945
- Pabpc1l (poly(A) binding protein, cytoplasmic 1-like): Pabpc1l<tm1.1Esel>/Pabpc1l<tm1.1Esel> PMID:22621333
- Gpr149 (G protein-coupled receptor 149): Gpr149<tm1.1Zuk>/Gpr149<tm1.1Zuk> PMID:19887567
- Sh2b1 (SH2B adaptor protein 1): Sh2b1<tm1Ayos>/Sh2b1<tm1Ayos> PMID:11940664
- Eef2k (eukaryotic elongation factor-2 kinase): Eef2k<tm1Agry>/Eef2k<tm1Agry> PMID:24582807
- Amh (anti-Mullerian hormone): Amh<tm1Bhr>/Amh<tm1Bhr> PMID:10579345
- Fst (follistatin): Fst<tm1Alsc>/Fst<tm1Alsc> PMID:20032047

Phenotype: increased secondary ovarian follicle number
greater than normal numbers of the maturing ovarian follicle that has two or more layers of granulosa cells but lacks antra
Identifier: MP:0031383
Synonyms: increased folliculus ovaricus secondarius number; increased pre-antral follicle number; increased preantral follicle number
Parent terms: is a abnormal secondary ovarian follicle number
